microRNA set: positive regulation of protein localization to cell cortex (GO:1904778)
Species: Mus musculus
Database: miEAA, GO Annotations indirect mature

microRNAs (8):
mmu-miR-1954, mmu-miR-19b-3p, mmu-miR-30e-5p, mmu-miR-324-3p, mmu-miR-541-5p, mmu-miR-883a-3p, mmu-miR-883b-3p, mmu-miR-9-5p
